Organism: Homo sapiens
Source: DGIdb

Targets (4):
- EML4 (EMAP like 4): JAX-CKB
- PLK1 (polo like kinase 1): inhibitor; ChEMBL, GuideToPharmacology, MyCancerGenome, TALC, TTD
- PML (PML nuclear body scaffold): CGI
- RET (ret proto-oncogene): JAX-CKB

Compound: VOLASERTIB
